guanine salvage
Rattus norvegicus, Gene Ontology annotations

Any process that generates guanine, 2-amino-6-hydroxypurine, from derivatives of it without de novo synthesis.

Identifier: GO:0006178
Parent terms: is a purine nucleobase salvage; is a guanine biosynthetic process
Aspect: biological process
Evidence codes: IBA biological aspect of ancestor; ISO sequence orthology; ISS sequence or structural similarity

Genes annotated directly (1):
- Hprt1 (hypoxanthine phosphoribosyltransferase 1): involved in, ISS; IBA; ISO

Shown not to apply (1):
- Prtfdc1 (phosphoribosyl transferase domain containing 1): involved in, ISO
